Organism: Schizosaccharomyces pombe
Source: PomBase single-locus phenotype annotations

Genes whose perturbation gives this phenotype (2):
- rad17 (RFC-like checkpoint protein Rad17): rad17-K118E (amino_acid_mutation, Not assayed or wild type, Other) PMID:11313455
- prp11 (ATP-dependent RNA helicase Prp11): prp11-GAT (amino_acid_mutation, Not assayed or wild type, Other) PMID:14713954; prp11-GKA (amino_acid_mutation, Not assayed or wild type, Other) PMID:14713954

Phenotype: abolished ATP binding
A molecular function phenotype in which ATP binding by a gene product (usually a protein) in a mutant does not occur. The affected gene product may be encoded by the mutated gene, or by a different gene.
Identifier: FYPO:0003672
Synonyms: ATP binding abolished
Parent terms: is a abnormal ATP binding
